Disease: Multiple epiphyseal dysplasia due to collagen 9 anomaly
Species: Homo sapiens
Database: Orphanet rare diseases and associated genes
Description: Multiple epiphyseal dysplasia due to collagen 9 anomaly is a rare primary bone dysplasia disorder characterized by normal or mild short stature, early-onset pain and/or stiffness of the joints (mainly affecting knees but also elbows, wrists, ankles and fingers, with relative sparing of the hips) and early degenerative joint disease. Other skeletal anomalies (incl. varus or valgus deformities, osteochondritis dissecans, abnormal carpal shape, free articular bodies) and mild myopathy have also been reported.
Identifier: ORPHA:166002
Parent terms: is a Multiple epiphyseal dysplasia

Associated genes (3):
- COL9A1 (collagen type IX alpha 1 chain): disease-causing germline mutation(s), PMID:20301302
- COL9A2 (collagen type IX alpha 2 chain): disease-causing germline mutation(s), PMID:20301302
- COL9A3 (collagen type IX alpha 3 chain): disease-causing germline mutation(s), PMID:20301302
